Gene list: SPI1 23127762 ChIP-Seq K562 Human
Species: Homo sapiens
Database: Enrichr library ChEA 2022
Study: PMID:23127762
Set type: target genes near binding peaks of a transcription factor in ChIP experiments
Resource: https://maayanlab.cloud/chea3/

Genes (1157):
FRAS1, CD2, HIPK2, IPCEF1, TCEA3, ZNF396, LIMS1, JARID2, ZNF710, RPL28, YWHAG, KIAA0040, ANKRD13A, RHOG, HMCN1, LIN7B, DRAM1, SLC2A1, ENTPD7, KIAA0513, TBC1D22A, ADAMTSL4, ABCG1, CLNK, AIF1,
ELF1, AIFM1, BACH2, FAM120A, VAPA, AMBRA1, CASP2, EFNB2, GRAP2, NTRK1, SIGLEC9, IRF1, RPS19, SLC39A7, ART3, ZNF675, LINGO3, TRPM3, PIBF1, PKNOX2, IFT140, WIPI1, DUSP5, SLCO5A1, ANKRD55,
SUPT4H1, CCT5, TIMP3, CTNNBL1, FBLN1, DGUOK, MGST2, MAP2K5, LRP10, EPN2, POU2F1, RNF111, MAP3K5, SSH3, RAB3IL1, CDH22, RSBN1L, ADAMTS3, VRK3, SUV39H1, RPS25, E2F3, HPS5, GCC2, XPO7,
PTK2B, PDLIM7, DNASE2, DYNLL1, TMEM164, RTTN, SMAGP, WDFY4, OAF, LGR5, KEL, NUDT22, PLEKHO2, ART1, PBK, RBM34, POLH, SNX30, ELOVL6, ANO10, GLS, HNRNPF, SPEN, KIFC3, FERMT3,
TMEM45B, RAB11FIP4, DLGAP1, WDR43, PLCG1, TNFRSF21, VTN, TALDO1, RUNX1, ZHX2, SLIT1, PAX7, SFTPD, PIK3CB, CSMD2, CDK5RAP3, DCAF13, IDE, SPAG17, ANK1, TOP1, MKLN1, OVCH1, FIG4, POR,
AMN1, PPRC1, NKTR, MAX, NDOR1, KIF18B, CAMK2B, PLOD1, PILRB, PLA2G15, MS4A3, DENND1A, WWOX, DPYSL2, FAM107B, USP34, SIPA1L3, OSBPL3, ARHGAP10, SRBD1, OLFML2B, ACRBP, HDAC4, MTMR2, GKAP1,
PCNP, FRMD8, MAN1C1, VPS25, ARFRP1, SACK1D, FILIP1L, RANBP1, NOD2, NOS1, IRF7, SCPEP1, NET1, TPTE2, EXOC7, YIF1B, LSM2, SMAD3, BRCA2, SPSB1, FOXO3, DSTYK, PPIL2, MET, E2F4,
OAZ2, XPNPEP2, UBR5, IGF1R, MERTK, UGGT1, MYO1B, ELP2, PCF11, HEXB, CD53, HIRA, COMT, TRMT2A, SLC67A1, RHD, ARMC5, ITSN2, TOMM40L, ARSB, ATP2B2, VPS52, MCL1, POLR2J3, PTPN22,
PLXNA2, NCKAP1L, LCP2, PKHD1L1, TCF12, CMC1, PTPN1, GTF2IRD1, ARHGAP24, DPY19L1, SPOP, CACNA1D, KIF5B, SNX25, DYNLRB2, NCEH1, VPS8, ZNF521, TMBIM1, ZFPM1, MYLK4, RIMBP3C, CD4, TACC1, PDCD6,
KDM6B, ASH2L, PLBD1, ANK3, POLB, JMJD1C, ENTPD3, PLEKHH1, CCDC137, PAFAH1B1, BOLA2B, ADK, SMPD3, PKN1, S100A11, HIP1, TCN1, OR2AE1, CAB39, DOCK9, FOXR1, CRCP, CDH15, RASGRF2, SLC25A45,
RUMY2, FGD6, TRIP10, PLXND1, MANBAL, LDB1, LANCL2, EHMT1, LSP1, SYN3, PLAC1, RPL36A, ZBTB17, P4HA3, CSNK2A1, MAFG, STYXL1, RDH11, DNASE1L1, ALOX5, LYN, PTPRN2, AP4E1, FLT4, ASXL1,
RPL41, NOS3, KCNQ1, EMILIN2, PRKCH, CDKL3, ZCCHC14, DAB1, EFHC2, RSL1D1, PIK3CD, ARPC2, GMIP, CBX5, TPM3, GTF2H1, ATG5, AP2M1, NRCAM, PARP10, HHIPL1, PCK2, TRIM33, POLR2J, PLEKHM2,
TUBGCP3, NCAPG2, FSD2, TM2D1, SECISBP2L, PDXK, BTBD1, SPRED2, DOT1L, ARHGEF12, SLC44A5, ACTR2, HDAC7, TXNRD1, AP2S1, DIP2A, PCBD2, ANP32A, YDJC, RBM20, MX2, GGT5, RTN4, ACYP2, RABGAP1,
NBPF20, MAP3K8, CELSR2, IGDCC3, ZP3, RHOBTB1, SMAD2, ASAP1, IPO9, DCHS2, RPS15, TAOK3, PPFIA3, SELENBP1, POLD4, ARNT, ERAP2, RPRD2, YWHAZ, GOLGA2, SLCO2B1, NARS2, TRIM26, LYSMD2, FARS2,
SIAE, STK4, ZMAT4, UBAP2L, RCN3, CCDC116, NFKBIE, ZNF182, LAPTM5, PARG, STRN4, CSNK1A1, ARHGAP27, KRT18, RRP12, IMMP2L, ANKRD28, LPIN1, DPP6, EDEM3, DIP2C, SRGAP2, ACTN4, NCF1, ADAP2,
KIF26B, RHOQ, PPARD, IKZF1, ZFAND2A, CWC22, PPP1R14C, RPL23, MYB, EML6, CFL1, MAN2C1, HSPG2, PHC2, MYO9B, LSM5, NUP155, CUEDC1, RINT1, FKBP1A, SLC25A32, LMBR1, BANF1, SLC30A6, PFDN5,
GLIPR1, PPFIBP2, ST6GAL1, ENPP7, SH3BP5, KPNA6, TRAPPC4, MRPS18B, UHRF2, TGM2, PTPN12, RELN, RANBP9, MYD88, ALKBH8, P2RY6, PDLIM4, ASB13, SPTBN2, TBL1X, IPO11, IRF2, NAAA, LMLN, CDCP1,
KLHL28, ECHDC1, ACAA1, CHST2, AFF1, EVL, NUMB, NFAM1, GP6, PRPF4, PATZ1, CCDC6, ZMIZ1, COX6A1, ZSWIM6, APOC4, FABP6, FLNC, RFC5, HIVEP3, SLC43A2, ZNF232, RFFL, HCST, TOR1AIP1,
ARPC5, CREB3L1, SLC25A35, ZNF609, FBXO21, RBM4B, FRG1, PML, TAF7, PRCP, TNIK, TATDN1, BID, LCP1, DOCK8, PPM1F, NIPAL3, MORC3, FOXJ2, FKBP9, SNRPD2, NOTCH1, ITPR2, RPS6KA1, HDDC2,
SYT2, TCIRG1, RCAN1, STK40, MTPN, ZNF655, FER, UBE2E1, FBXO34, TCF7L2, ADAMTS6, SYTL3, FBXO38, PITPNA, IGF2R, ATG16L2, ID3, BBS10, RAB31, KLF7, DNALI1, NMT1, SLC7A14, KLHL26, CASP8,
TGM3, TLK1, POLR2J2, NRL, LIMD1, CABP1, CARD9, LIPC, GNAL, AGPAT1, NCLN, PDIA3, NR1H3, KCNIP1, GOLGA3, GABRR2, RAD51, SMAD6, SKI, PKIG, EIF3M, ZNF33B, INPP5B, MEIS1, TIGD3,
ZNF366, SNX22, ATXN1, FAM114A2, SLC9A2, ARHGAP22, LINS1, SLC29A1, LMOD1, DNAH3, TNFRSF1B, TRAPPC9, FIBCD1, CBLL1, OFD1, HEATR6, ZNF219, BAX, IER5L, CACNB2, CD300A, LARS2, MUC12, NSL1, BBS4,
EFTUD2, ZFAND6, ZNF646, TRIM34, FAM13A, ASL, TMPPE, FBXW10, ELMO1, EHD4, DHFR, IK, RGS19, TFB2M, ZNF626, GRIN2D, CNOT8, CDC26, NRBF2, SOX6, GLB1, SLC1A5, LLGL2, SRFBP1, COLEC12,
MAPRE2, PREX1, FGD5, LPCAT2, SCNN1A, PHTF2, TMOD2, GAB3, SCARA5, PSEN1, NUP214, CPLX2, SLC3A2, CFP, ALDH2, ABCC4, ANO6, GPN2, ZNF445, VAMP5, HYDIN, RNF20, STAT3, SFMBT1, SPARC,
ZNF789, SLC6A6, KCNC1, MGA, LRCH4, CDH12, COL15A1, CHMP1B, AGTRAP, ADAP1, PHF19, RUNDC1, KIF20A, FGGY, ALG1, TNNT1, ZDHHC3, RAB3GAP2, MBNL1, NUP210, RAB7A, APOBEC2, RAC2, CLTB, INSRR,
DTX2, PSD3, ATP2A3, RAB1B, CMIP, ZNF484, GALE, CRADD, OSBPL9, CRTC1, PRKAG2, SHCBP1, ALG1L2, TUBGCP2, DGCR2, KSR1, TTLL11, KDM4C, TTC39A, ITCH, CREB3L2, FBXL13, RAB5A, RSBN1, GNAI2,
KCMF1, CLCN4, IDH2, APOO, ETAA1, ARHGAP6, BAZ2B, FCN3, GNG7, EXOG, PPP1R7, MYH9, NPAS3, ARPC3, AFF3, PCMT1, RHEB, MECR, ASAP2, PRDM4, SPINT1, SDHD, TEX28, HECTD1, PRMT3,
METTL8, APBA2, COL25A1, NDUFB9, NFYC, CDC14A, S100Z, PNKD, AHI1, AFG2B, ZNF485, FSIP1, ENG, BFSP1, NFIC, RPS24, ANLN, LAMB3, ACOXL, SHB, RNF145, ATCAY, MED15, AGPAT4, RCOR1,
FNTA, PSMB3, GATAD2A, RUMY1, CTNNA2, GALNT7, ZNF507, FLOT1, PHACTR3, COLQ, CCDC61, NR6A1, TTLL6, RPS18, OSTF1, SUSD1, CCDC12, DHRS4, ZC3HAV1, PMF1, GAB1, LGALS9, FTL, SGPL1, TRPM1,
CTCFL, LRP6, CTSE, ARHGAP26, PIGR, CD247, GALNT2, DCUN1D1, MCCC1, LDHD, PMPCA, PRIM2, RPL17, NAT1, KIAA1549, OPTN, PRODH2, MAML1, PTAFR, TMEM182, PARVB, MPV17, ZDHHC14, SUPT3H, ACTR1A,
BCL2L11, ARRB1, ACSM2A, VPS13D, TIMP2, MANBA, SLC22A23, FKBP15, DET1, DCUN1D4, IGFBP4, DAZAP2, ARPP19, IL10, CDC42, MYO7B, TACC2, HECW2, ARAP3, UBXN1, UNC93B1, ARHGEF6, SCUBE1, GALNT8, TM9SF4,
TRPT1, ATXN7L1, FGD2, PDE2A, CHRNA10, DGKZ, CUX1, KLHL3, UBE2S, DPF3, ACTN2, AMPH, SLC41A2, UBXN11, ZNF608, TUSC3, VAV1, GRIN2A, ELOVL7, STXBP5, PRAME, CDK5RAP2, TPD52L1, ZNF766, KCNK12,
RAB6A, AGFG2, TRERF1, GPR68, TTC28, TMEM140, ST8SIA5, EPS8L2, RABGEF1, AURKAIP1, LDLRAP1, SSH2, PDE4DIP, STX7, MEIS2, NSMAF, POTEE, ZNF225, TMC5, PDE7A, CHKA, ARIH1, NAIF1, SLC7A7, ZGPAT,
COL4A2, EPB41L1, RASSF5, GPRC5A, RPL27A, DOCK11, MBOAT7, GBGT1, TMC2, VMA22, SORCS1, PPCDC, RAB6C, LUZP1, CMKLR1, CAMK2D, TTC32, SCRT2, LSAMP, TYW1, SMG6, GNAI3, NFKB1, ZNF385A, SCGN,
AMPD3, AKAP9, DHRS9, CCDC57, ABT1, PTPN18, QRICH2, CASP9, ARHGEF2, BTK, VDR, POLD1, TEAD3, DGKG, FBXW8, PLEKHA2, VNN2, OAZ1, DOK3, PEX6, SNX10, ANO4, MCM7, FAM131B, TMX1,
GALNT6, PRKAR2B, SLC25A13, YRDC, ST3GAL3, RGS10, MAN1A1, IQSEC1, ICAM1, TNNI3, ACTR3, AIG1, ARSG, TATDN3, RALB, ELOVL1, SCG3, RAP1GAP, TMEM53, TSHZ2, SND1, HTRA1, RPS3, TRIM6-TRIM34, TNRC6B,
CTSS, TRIM8, SDK1, ORAI3, VTA1, RERE, GRIA3, RCC2, RDH12, AGBL2, CLEC2L, PNPLA7, VPS54, ZC3H18, RBM47, MACF1, STK11IP, PLA2G2C, GFOD1, MPRIP, ISG20L2, TIMM23, CD99, SEL1L2, ESPN,
PHF20, NCAM2, LYVE1, OCIAD2, ERF, ST8SIA1, CD33, MFN2, WBP2, CORO7, ZNF235, UNC45B, TMBIM6, SAMSN1, BAHCC1, ANKRD6, EPS8L3, SFXN5, FAM167A, SLC35C1, RIMBP3B, CORO1A, NEK8, CNPY3, NCKAP1,
AP3B1, TMEM217, PLEKHA7, SLC25A29, RAB18, RAB5C, MCF2L2, RAP1GAP2, AP2A1, SNX29, FNTB, NDRG1, TGFBRAP1, DGAT2, FAM50B, F8, CSF1R, KRT9, EXOSC9, LYRM1, ANXA7, WNT3A, ELK3, NADK, LRRC8C,
ACSBG2, ABCC1, NFE2L2, EMP3, IQGAP1, CTTNBP2, RTN4RL2, OSBPL11, IKZF4, JAK1, CTR9, SWAP70, USP24, DHX8, APC2, EIF3H, DECR1, MTOR, IQGAP2, FAM120B, HDAC5, NOTCH2, MTF1, TOR1B, HAPLN4,
FRMPD1, PROS1, RPS6KC1, FER1L5, BCL2L1, RPL37, ANKRD17, CNKSR3, LY86, TEX11, SULF2, ZDHHC6, RHOC, RAB20, DNMBP, NUP35, YPEL3, RPS11, ARPC1B, DCHS1, PAX8, DHDDS, SRRT, PRKCQ, RNF216,
CR1, CEACAM21, ING2, FER1L6, GDE1, HRH1, SKAP1, PHLDB1, UNC5B, MS4A15, ITFG1, NAV2, FAM171A1, ALK, DOCK2, PODXL2, PTPN23, ZFPM2, LAPTM4A, STAU2, SELPLG, INTS4, POMT1, DAPK1, PPTC7,
CAPZB, RGL2, DPYS, KCTD5, RNASEK, TFG, KLF9, VAT1L, CCDC126, PHC3, CD58, TTC7B, MAGEA10, RUMY4, SERHL2, ZNF175, CCDC136, HIC2, FAM90A1, GRB2, FBXL22, HIGD2B, L3MBTL3, PPM1J, BOLA2,
SRC, DDAH2, EHD1, RASGRP4, SGMS1, ESAM, HNRNPUL1, CYTH4, TOX2, ALDOA, ATP6V0B, BTG1, CLASP1, FAM120AOS, ARHGAP25, SEMA4B, NRP2, ICA1, NCF4, DGCR6L, CMTM4, KALRN, WDR70, CCRL2, PMFBP1,
BPTF, ADORA3, FCGR1A, PHACTR1, ZNF512, USP10, ABCA8, RXRB, SP110, MYO18A, REM2, TIMM8B, MYOM1, PTPRJ, FCGR2C, SCIN, PDPK1, RAI14, ASRGL1, ARAP1, LRP11, IRF5, KCNN1, FBXO27, VASP,
PGGT1B, PSMA2, RXRA, MAP7D1, SRPK2, ZNF93, PEX14, ITLN2, SGK3, SORBS1, ADAMTS14, RYR2, PLCL1, CYFIP2, EFHD2, BCR, INPP4A, UBLCP1, NBR1, TECPR1, FAM20B, POLR3B, CRKL, NUDT3, ARID1A,
RP2, PKIB, KLF16, TRANK1, DNTTIP1, TMCO1, DSC2
